# hps4

Organism: Homo sapiens
Source: Harmonizome dataset GeneRIF Biological Term Annotations
Set type: biological term
Association: gene-biological term associations from literature-supported statements describing functions of genes
Measurement: association by literature curation

Hermansky-Pudlak syndrome 4. This gene encodes a protein component of biogenesis of lysosome-related organelles complexes (BLOC). BLOC complexes are important for the formation of endosomal-lysosomal organelles such as melanosomes and platelet dense granules. Mutations in this gene result in subtype 4 of Hermansky-Pudlak syndrome, a form of albinism. Alternative splicing results in multiple transcript variants. [provided by RefSeq, Aug 2012] (NCBI Entrez Gene Database, 89781)

Genes (4):
- HPS5 (HPS5 biogenesis of lysosomal organelles complex 2 subunit 2)
- HPS4 (HPS4 biogenesis of lysosomal organelles complex 3 subunit 2)
- HPS3 (HPS3 biogenesis of lysosomal organelles complex 2 subunit 1)
- HPS1 (HPS1 biogenesis of lysosomal organelles complex 3 subunit 1)
